Organism: Homo sapiens
Source: CellMarker 2.0
Tissue: Bone marrow
Condition: normal

Marker genes (16):
- CD226 (CD226 molecule): reported as DNAM-1; review (PMID 29313948)
- CLEC10A (C-type lectin domain containing 10A): review (PMID 29313948)
- BTLA (B and T lymphocyte associated): review (PMID 29313948)
- LILRA2 (leukocyte immunoglobulin like receptor A2): reported as ILT1; review (PMID 29313948)
- THBD (thrombomodulin): reported as CD141; review (PMID 29313948)
- CADM1 (cell adhesion molecule 1): review (PMID 29313948)
- CD1C (CD1c molecule): review (PMID 29313948)
- CLEC9A (C-type lectin domain containing 9A): review (PMID 29313948)
- XCR1 (X-C motif chemokine receptor 1): review (PMID 29313948)
- SIRPA (signal regulatory protein alpha): review (PMID 29313948)
- ITGAM (integrin subunit alpha M): review (PMID 29313948)
- DPP4 (dipeptidyl peptidase 4): reported as CD26; review (PMID 29313948)
- CD2 (CD2 molecule): review (PMID 29313948)
- CLEC4A (C-type lectin domain family 4 member A): reported as DCIR; review (PMID 29313948)
- Fc-epsilon RI-alpha: review (PMID 29313948)
- ITGAX (integrin subunit alpha X): review (PMID 29313948)

Cell type: Myeloid conventional dendritic cell, Bone marrow
Cell Ontology: CL:0001056
Papers: Human dendritic cell subsets: an update. Immunology 2018 (PMID 29313948)
